MAFB (MAF bZIP transcription factor B)
Homo sapiens, ChEA3 tissue library, hematopoietic

Content: genes co-expressed with the factor in samples of this tissue

Co-expressed genes (300):
SLC15A3, CD300E, CEBPD, PSAP, BCL6, SGK1, CEBPB, UPP1, SERPINA1, KCNQ1, VSIR, TLR4, FCGR1A, STX11, CST3, CTSS, SMPDL3A, TLR2, EFHD2, TYMP, VCAN, MARCO, ITGB2, TNFRSF1B, LGALS2,
PFKFB3, FGR, NLRP3, COTL1, FCN1, THEMIS2, FGL2, METRNL, IER3, C5AR1, CFP, JUNB, SPI1, CCR1, IL10RA, ARRB2, LRRC25, SECTM1, MS4A7, ZMYND15, ARHGEF10L, ZFP36, FCGR1BP, TCIRG1, GRINA,
TNFAIP3, HK3, MS4A14, GADD45B, TMEM176A, PLEKHO2, PILRA, NCF2, CTSZ, LYZ, GRN, RARA, KLF4, UNC93B1, NFAM1, MGAT1, CD68, EMILIN2, MPEG1, GAA, CH25H, HCK, OTUD1, LILRB2, SIRPA,
CTSH, CHMP4B, IL13RA1, DUSP1, CD14, RELT, BTG1, TYROBP, RNASET2, ZPR1, FCGR2C, CTSD, TKTL2, FTH1, CYBA, SH2B2, TREM1, NFKBIZ, CTD-2192J16.22, ACSL1, TMEM170B, HLA-C, NOD2, TMSB10, SMARCD3,
CTD-3214H19.16, C3AR1, CIMAP1B, CD93, S100A4, APOBR, SH3BP2, RNF166, TNFAIP2, FOSL2, TMEM176B, TBC1D2, HLA-B, ZBTB7B, NINJ1, GPBAR1, AOAH, CXCL16, ZNF385A, SLC11A1, LILRA3, ADM, IL1B, VASP, FMNL1,
GNAI2, SCO2, IFNGR2, S1PR3, GAS7, NPEPL1, MAPK7, AHR, CD1B, FCGR1CP, NFKBIA, LYN, LGALS3, ZC3H12A, CD86, HLA-A, PRRG3, SLC7A7, IFI30, PRKACA, STAC3, MYO1F, LILRB1, PLXNB2, SCPEP1,
CD1D, DOK2, ZYX, PLEKHO1, S100A10, RP11-1099M24.7, APLP2, MS4A6A, GM2A, ZFP36L1, SINHCAFP3, GABARAPL1, C1QA, MIDN, CDKN1A, SNX18, PIM3, GMIP, EMP3, SLC49A3, EHBP1L1, UBXN11, ARL8A, LILRA1, CCL3,
CATSPER1, CD300LB, ADA2, ARAP1, EHD1, PLPPR2, BCL3, WAS, OGFR, PPP1R15A, ELF4, CYTIP, LMNA, MYO1G, HLA-E, RIN3, RASSF4, RP1-229K20.5, SOCS3, LST1, HTR7, HLA-DPA1, IL1RN, MAP2K1, ADGRE5,
ADAP2, AIFM3, ZDHHC7, ITPK1, HEXB, TLR8, LYPD2, HLA-DRB1, CPVL, JDP2, ADPRH, SIRPD, CARD9, CSTA, IER2, CRIP1, UBE2D1, MCL1, SLAMF8, TMEM127, RP4-576H24.2, PTGER4, RHOB, GNS, IER5,
CSF1R, RP11-398A8.1, CD300C, AL928654.7, TRIB1, SH3BP1, S100A11, ITM2B, PLEKHM2, CTSB, SAMHD1, RXRA, IFNGR1, CXCL9, HBEGF, ARPC1B, ZFAND5, POU2F2, FRAT1, OSCAR, UBC, LCMT2, INO80B-WBP1, TMSB4X, CYBB,
TP53INP2, CD1C, SIRPB2, AC010492.4, GASK1B, CYRIA, HES4, IMPDH1, DMXL2, HSPA7, SIGLEC9, PLK3, G0S2, PLAUR, APOBEC3A, LAPTM5, GIMAP1-GIMAP5, PLCB2, CXCL2, LILRB3, ITGAM, MMP19, SBNO2, HLA-DQB1, NCOR2,
IL1R2, EHD4, PREX1, PDK4, CD4, LILRA6, CSK, TMEM191B, ABCD1, FBP1, KLF2, FPR1, RHOU, NPC2, NFIL3, ZNF703, PRKCD, HCAR3, TNFSF12, NAMPT, MBD2, KLF6, ARHGAP30, NLRP1, RP11-848G14.5
